Organism: Xenopus laevis
Source: Alliance of Genome Resources disease annotations
Evidence codes: IEA electronic annotation

Associated genes (15):
- il10.S (interleukin 10 S homeolog): marker via orthology, IEA based on IL10 (Hsa)
- il6.S (interleukin 6 S homeolog): marker via orthology, IEA based on IL6 (Hsa)
- foxp3.L (forkhead box P3 L homeolog): marker via orthology, IEA based on FOXP3 (Hsa)
- jak3.L (Janus kinase 3 (a protein tyrosine kinase, leukocyte) L homeolog): implicated via orthology, IEA based on JAK3 (Hsa)
- notch1.L (notch 1 receptor L homeolog): implicated via orthology, IEA based on NOTCH1 (Hsa)
- tal2.S: implicated via orthology, IEA based on TAL2 (Hsa)
- tlx1.S (T cell leukemia homeobox 1 S homeolog): implicated via orthology, IEA based on TLX1 (Hsa)
- fas.S (Fas cell surface death receptor S homeolog): implicated via orthology, IEA based on FAS (Hsa) | marker via orthology, IEA based on FAS (Hsa)
- notch1.S (notch 1 receptor S homeolog): implicated via orthology, IEA based on NOTCH1 (Hsa)
- myb.S (MYB proto-oncogene, transcription factor S homeolog): marker via orthology, IEA based on MYB (Hsa)
- il6.L (interleukin 6 L homeolog): marker via orthology, IEA based on IL6 (Hsa)
- il10.L (interleukin 10 L homeolog): marker via orthology, IEA based on IL10 (Hsa)
- tlx1.L (T cell leukemia homeobox 1 L homeolog): implicated via orthology, IEA based on TLX1 (Hsa)
- foxp3.S (forkhead box P3 S homeolog): marker via orthology, IEA based on FOXP3 (Hsa)
- myb.L (MYB proto-oncogene, transcription factor L homeolog): marker via orthology, IEA based on MYB (Hsa)

Disease: adult T-cell leukemia/lymphoma
A T-cell acute leukemia that results in abnormal increase of lymphocytes, derives from T-cells, has material basis in human T-cell leukemia virus type 1 (Deltaretrovirus priTlym1), which is transmitted by sexual contact, transmitted by contaminated needles used by intravenous-drug users, and transmitted by breast feeding. The infection results in formation of skin lesions.
Identifier: DOID:0050523
Synonyms: acute T-cell leukemia lymphoma, HTLV I associated; adult T-cell leukemia; Adult T-cell leukemia/lymphoma (HTLV-1 positive); adult T-cell leukemia-lymphomas; adult T-cell leukemias; ATLL
Parent terms: is a T-cell acute lymphoblastic leukemia; is a viral infectious disease
